Organism: Mus musculus
Source: Enrichr library MGI Mammalian Phenotype 2017
Set type: genes associated with a phenotype

Genes (32):
Acvr1b Bmp4 Bmpr1a Bmpr2 Bptf Brca1 Chd8 Cripto Dpy30 Ext2 Fgfr1 Foxd3 Hemk2 Hsp90b1 Macf1 Mesd Myl1 Nfe2l1 Nodal Pik3c3 Pknox1 Pnn Prickle1 Smad2 Smad4
Srf Tfap2c Trim33 Tsg101 Txnrd1 Wls Wnt3

Gene list: MP:0001693 failure of primitive streak formation
